Organism: Danio rerio
Source: ZFIN single-gene phenotypes, by affected structure or process
Aspect: zebrafish anatomy

Genes whose perturbation gives this phenotype (5):
- elna (elastin a): (decreased amount) s843Tg/s843Tg; uto5Tg/uto5Tg + MO1-elna ZDB-PUB-220202-33
- pgd (phosphogluconate dehydrogenase): (decreased amount) pgd<uto71/uto71>; s843Tg/s843Tg; uto5Tg/uto5Tg ZDB-PUB-220202-33
- g6pd (glucose-6-phosphate dehydrogenase): (decreased amount) g6pd<sa24272/sa24272>; s843Tg/s843Tg; uto5Tg/uto5Tg ZDB-PUB-220202-33
- pdx1 (pancreatic and duodenal homeobox 1): (cell-cell junction loose) pdx1<sa280/sa280>; y1Tg/+ ZDB-PUB-200229-10
- elnb (elastin b): (decreased amount) s843Tg/s843Tg; uto5Tg/uto5Tg + MO1-elnb ZDB-PUB-220202-33

Further genes annotated to more specific terms (5):
cd248a, foxc1a, pdgfrb, foxf2b, spock1

Phenotype: mural cell
Cells that localize on the abluminal side of the vascular endothelium that regulate vessel stability and function.  Mural cells are categorized into vascular smooth muscle cells or pericytes.
Identifier: ZFA:0005944
Parent terms: is a cell; part of vasculature
Child terms with annotated genes: pericyte (5); vascular associated smooth muscle cell (1)
